# abnormal muscle cell glucose uptake

Organism: Mus musculus (genes given as human orthologs)
Source: Harmonizome dataset MPO Gene-Phenotype Associations
Set type: phenotype
Association: gene-phenotype associations from phenotyping studies of knockout mice
Measurement: association by various assays depending on phenotype

anomaly in the ability of muscle cells to take in glucose (Mammalian Phenotype Ontology, MP_0004130)

Genes (46):
- COL5A3 (collagen type V alpha 3 chain)
- AKT2 (AKT serine/threonine kinase 2)
- GYS1 (glycogen synthase 1)
- TNKS (tankyrase)
- THRA (thyroid hormone receptor alpha)
- FABP3 (fatty acid binding protein 3)
- SLC13A5 (solute carrier family 13 member 5)
- SLC27A1 (solute carrier family 27 member 1)
- CEBPB (CCAAT enhancer binding protein beta)
- PPP1R3A (protein phosphatase 1 regulatory subunit 3A)
- KCNA3 (potassium voltage-gated channel subfamily A member 3)
- CEACAM1 (CEA cell adhesion molecule 1)
- RTN2 (reticulon 2)
- PRKCA (protein kinase C alpha)
- SLC2A4 (solute carrier family 2 member 4)
- CBL (Cbl proto-oncogene)
- PRKCI (protein kinase C iota)
- GATM (glycine amidinotransferase)
- LIPE (lipase E, hormone sensitive type)
- PRKCQ (protein kinase C theta)
- ABCC9 (ATP binding cassette subfamily C member 9)
- TXNIP (thioredoxin interacting protein)
- CRTC3 (CREB regulated transcription coactivator 3)
- STEAP4 (STEAP4 metalloreductase)
- RARRES2 (retinoic acid receptor responder 2)
- PPP1R3C (protein phosphatase 1 regulatory subunit 3C)
- LMBRD1 (LMBR1 domain containing 1)
- THRB (thyroid hormone receptor beta)
- PPARG (peroxisome proliferator activated receptor gamma)
- PIK3R1 (phosphoinositide-3-kinase regulatory subunit 1)
- PRKAA1 (protein kinase AMP-activated catalytic subunit alpha 1)
- CEBPA (CCAAT enhancer binding protein alpha)
- INPP5K (inositol polyphosphate-5-phosphatase K)
- TLR4 (toll like receptor 4)
- TBC1D4 (TBC1 domain family member 4)
- EPM2A (EPM2A glucan phosphatase, laforin)
- PPARA (peroxisome proliferator activated receptor alpha)
- PRKAB2 (protein kinase AMP-activated non-catalytic subunit beta 2)
- DEGS1 (delta 4-desaturase, sphingolipid 1)
- CD36 (CD36 molecule (CD36 blood group))
- PRKAA2 (protein kinase AMP-activated catalytic subunit alpha 2)
- TBC1D1 (TBC1 domain family member 1)
- NR1H2 (nuclear receptor subfamily 1 group H member 2)
- GNAS (GNAS complex locus)
- INS (insulin)
- CPT1C (carnitine palmitoyltransferase 1C)

Link: http://www.informatics.jax.org/searches/Phat.cgi?id=MP:0004130
